Relations of Homo sapiens PILRA in MSigDB transcription factor motif sets, through Pathway Commons

PILRA has its expression controlled by GABPA; GABPB2.